microRNA set: FBXO40
Species: Homo sapiens
Database: miEAA, miRTarBase mature

microRNAs (22):
- hsa-miR-1249-5p
- hsa-miR-30a-3p
- hsa-miR-30d-3p
- hsa-miR-30e-3p
- hsa-miR-3175
- hsa-miR-3652
- hsa-miR-3942-3p
- hsa-miR-4430
- hsa-miR-4693-3p
- hsa-miR-4716-3p
- hsa-miR-4723-5p
- hsa-miR-4725-5p
- hsa-miR-5192
- hsa-miR-548c-3p
- hsa-miR-5698
- hsa-miR-6515-5p
- hsa-miR-6731-5p
- hsa-miR-6794-5p
- hsa-miR-6797-5p
- hsa-miR-6870-5p
- hsa-miR-7111-5p
- hsa-miR-8085
